heme A synthase activity
Aspergillus nidulans FGSC A4, Gene Ontology annotations

Catalysis of the reaction: Fe(II)-heme o + 2 acceptor + H2O = Fe(II)-heme a + 2 acceptor-H2. The conversion of heme o to heme a occcurs by two successive hydroxylations of the methyl group at C8 using water as the oxygen source. The first hydroxylation forms heme i, the second hydroxylation results in an unstable dihydroxymethyl group, which spontaneously dehydrates, resulting in the formyl group of heme A.

Identifier: GO:0120547
Parent terms: is a oxidoreductase activity, acting on CH or CH2 groups
Aspect: molecular function
Evidence codes: IBA biological aspect of ancestor; IEA electronic annotation

Genes annotated directly (1):
- cox15 (cytochrome c oxidase assembly protein cox15): enables, IBA; IEA
